microRNA set: WDR75
Species: Homo sapiens
Database: miEAA, miRTarBase mature

microRNAs (37):
- hsa-let-7b-5p
- hsa-miR-1228-5p
- hsa-miR-1273h-5p
- hsa-miR-149-3p
- hsa-miR-16-5p
- hsa-miR-30a-5p
- hsa-miR-30b-3p
- hsa-miR-30c-1-3p
- hsa-miR-30c-2-3p
- hsa-miR-3119
- hsa-miR-3122
- hsa-miR-3671
- hsa-miR-3689a-3p
- hsa-miR-3689b-3p
- hsa-miR-3689c
- hsa-miR-383-3p
- hsa-miR-3913-5p
- hsa-miR-450a-1-3p
- hsa-miR-4726-3p
- hsa-miR-4728-5p
- hsa-miR-4762-5p
- hsa-miR-541-3p
- hsa-miR-552-5p
- hsa-miR-607
- hsa-miR-627-3p
- hsa-miR-6506-3p
- hsa-miR-6513-5p
- hsa-miR-654-5p
- hsa-miR-6779-5p
- hsa-miR-6780a-5p
- hsa-miR-6785-5p
- hsa-miR-6788-5p
- hsa-miR-6799-5p
- hsa-miR-6883-5p
- hsa-miR-7106-5p
- hsa-miR-7977
- hsa-miR-887-5p
